Kinase: NEK3 (NIMA related kinase 3)
Species: Homo sapiens
Database: KEA3, PhosphoNetworks.rawKSI library
Content: substrates found on protein microarrays (PhosphoNetworks)

Substrates (238):
ABI2, ACAP2, AK2, ALDH4A1, ANKS1A, ARAP1, ARFGAP2, ARHGAP20, ARID3A, ASAP2, ASAP3, ASCC1, ASPSCR1, ATF6, BAX, BFAR, BMI1, C19orf25, CASS4, CBFA2T3, CBX1, CC2D1A, CCDC25, CDCA7L, CENPS,
CFL2, CHAF1B, CHGB, CRIP2, CRK, CSDC2, CSDE1, CSRP1, CSRP3, CSTF2, CTTN, DAXX, DDX39A, DDX42, DDX50, DNAJB2, DOK1, EIF4A3, EIF4B, EIF4ENIF1, EIF4H, EP400, ERCC6L, ETFB, EXOSC5,
EXOSC8, FGR, FIP1L1, FOXP4, GAS7, GATA3, GCLC, GDI2, GPBP1, GPBP1L1, HAGH, HCLS1, HHAT, HLCS, HNRNPK, HOXD3, HPCA, HPCAL1, HSPA1L, HSPA2, HSPB1, ID2, IKZF1, IKZF2, IL17B,
IRF6, JADE1, KAT5, KCNIP1, KCNIP2, KHDC4, KHDRBS2, KLHDC4, LARP4, LAS1L, LIG1, LINC00471, LRRFIP1, LUZP1, LZTFL1, MAGEA6, MAGEB1, MAGEB6, MATR3, MDFI, MDM2, MDM4, MEOX1, METTL3, MIS18BP1,
MPP1, MRPL10, MRPL2, MRPL55, MSANTD2, MTA1, MTCP1, MTPAP, MYRF, NAP1L1, NASP, NCBP2, NECAB1, NEUROD1, NFATC3, NFATC4, NMRAL1, NOC2L, NRIP2, NRIP3, NUDCD3, NUP133, NUP35, NXF3, PAGE4,
PAXBP1, PCK2, PDLIM4, PDLIM5, PHAX, PIK3C3, PIR, PITX1, PKM, PLG, POLD2, POP7, POU6F1, PPIE, PPP1R13L, PPP1R8, PQBP1, PRDM10, PRDX1, PRDX5, PRKAR1A, PSMA6, PSMA8, PSPC1, PUM1,
R3HDM2, RAB14, RAB18, RABL3, RAD23A, RBBP5, RBM17, RBM38, RBPMS, RCHY1, RELL2, RGS14, RHOXF2, RNASEH2C, RNH1, RPA2, RUNX1T1, RUVBL2, RXRA, RXRG, SAFB2, SAP30BP, SARS1, SF3B4, SMARCAD1,
SMARCAL1, SMPX, SNAPC4, SNRNP70, SNUPN, SOX5, SP100, SPEG, SRA1, SRF, SRRM3, SSX2, STIP1, STUB1, SUFU, SUMO4, SYNJ2, TAGLN2, TBC1D22A, TBX20, TCEAL6, TDP2, TERF1, TERF2IP, TFAP2C,
TFPT, THAP5, TMIGD2, TMSB4XP8, TREX1, TRIM24, TRIM26, TRIP10, TRIR, TRMO, TSC22D4, TSPYL3, TTF2, U2AF1, UBE2A, UBE2B, UBE2K, UBE2V2, UBXN1, URI1, UTP18, VHL, WDR45B, XPA, XRCC1,
XRCC4, YWHAH, YWHAZ, ZC3H7A, ZCCHC14, ZCCHC8, ZDHHC5, ZHX1, ZMYM3, ZNF213, ZNF765, ZNF81, ZYX
